Organism: Canis lupus familiaris
Source: Gene Ontology annotations
Aspect: cellular component
Evidence codes: IBA biological aspect of ancestor; IEA electronic annotation; ISS sequence or structural similarity

Genes annotated directly (5):
- BIRC5 (baculoviral IAP repeat containing 5): located in, ISS
- CENPV (centromere protein V): is active in, IEA
- KIFAP3 (kinesin associated protein 3): colocalizes with, IEA
- PLK1 (polo like kinase 1): colocalizes with, IEA
- PSRC1 (proline and serine rich coiled-coil 1): colocalizes with, IBA; IEA | located in, IEA

Genes annotated directly: is active in, IBA | located in, IEA (8):
- CCDC57 (coiled-coil domain containing 57)
- CLASP1 (cytoplasmic linker associated protein 1)
- CLASP2 (cytoplasmic linker associated protein 2)
- NUMA1 (nuclear mitotic apparatus protein 1)
- RMDN2
- RMDN3
- SKA1
- SKA3

Genes annotated directly: located in, IEA (15):
KIF11, POLB, FAM110A, RMDN1, TUBG2, KIF20B, KIF20A, ARL3, SKA2, A0A8I3RTC5, CDK1, TTL, TUBG1, FAM161A, CAPN6

Genes annotated directly: is active in, IBA (7):
- AURKA (aurora kinase A)
- AURKB (aurora kinase B)
- AURKC (aurora kinase C)
- CEP57 (centrosomal protein 57)
- KIF3B (kinesin family member 3B)
- LOC100684434 (aurora kinase A-like)
- LOC119867156 (aurora kinase B-like)

Further genes annotated to more specific terms (26):
BBLN, CCSAP, CENPE, CEP295, CHMP1A, CHMP2A, CHMP2B, CHMP3, CHMP4A, CHMP4C, CHMP7, CLTC, HAUS2, HAUS5, HAUS6, KIF18A, KIF18B, KLHL21, KLHL22, KNTC1, MAP1S, MAP9, MAPRE3, MISP, RAB11A,
ZW10

GO term: spindle microtubule
Any microtubule that is part of a mitotic or meiotic spindle; anchored at one spindle pole.
Identifier: GO:0005876
Parent terms: is a microtubule; part of spindle
Child terms with annotated genes: astral microtubule (8); polar microtubule (3); kinetochore microtubule (13); mitotic spindle microtubule (7)
